Kinase: VRK2 (VRK serine/threonine kinase 2)
Species: Homo sapiens
Database: KEA3, The Kinase Library library
Content: substrates predicted from peptide-array kinase motifs

Predicted substrates (790):
ABI1, ABI2, ABLIM1, ACTA1, ACTA2, ACTB, ACTC1, ACTG1, ACTG2, ADAM17, ADD1, ADO, ADRA2A, AFAP1, AFF1, AFF4, AGAP3, AHCTF1, AHDC1, AHNAK, AJUBA, AKAP11, AKAP12, ALDOA, ALPK3,
ALYREF, AMOT, AMOTL2, ANKHD1, ANKS6, ANKZF1, ANLN, AP1M1, APBB1, APC, ARAF, ARHGAP17, ARHGAP19, ARHGAP21, ARHGAP6, ARHGEF1, ARHGEF11, ARHGEF12, ARHGEF16, ARHGEF17, ARHGEF40, ARID1A, ARID5B, ARMCX2, ARPP21,
ARVCF, ASCL2, ASIC2, ASRGL1, ATF2, ATF7, ATF7-NPFF, ATG2B, ATOX1, ATP11A, ATP2A1, ATP5F1B, ATP9B, ATRX, ATXN1, BABAM1, BACE1, BAG3, BAG6, BAIAP2L1, BAZ1B, BAZ2B, BBX, BCL11A, BCL11B,
BCL2, BCL9, BICD2, BIN1, BIN2, BNIP5, BPTF, BRAF, BRF1, BRSK2, BRWD3, BSDC1, BSN, CAMK2B, CAMK2G, CAMSAP1, CAPN2, CARHSP1, CASKIN2, CAVIN3, CC2D1A, CCDC61, CCDC86, CCDC88C, CCDC9B,
CCNF, CCNY, CCT8, CDAN1, CDC20, CDC5L, CDCA2, CDCA3, CDCA8, CDK7, CDKL5, CDKN2D, CENPF, CENPU, CENPV, CEP170, CEP170B, CEP85, CGA, CHAF1A, CHD7, CHD8, CHEK1, CHEK2, CHST14,
CIC, CIT, CITED2, CKAP5, CKM, CLASP1, CLCN7, CLP1, CNNM3, CNNM4, CNOT2, COQ7, CPEB4, CPNE7, CRIP1, CRIP2, CRK, CRMP1, CRTC3, CSNK1D, CSNK1E, CSNK2A1, CSTF2T, CTCF, CTTN,
CTTNBP2NL, CYP2E1, DAB2IP, DAG1, DAP, DAZAP1, DBP, DCLRE1C, DCP1A, DCP1B, DDX21, DDX3X, DDX49, DDX5, DEAF1, DEPTOR, DHRS11, DIDO1, DLG1, DLG5, DLGAP4, DMAC1, DMD, DMWD, DNAJC1,
DNM3, DOCK4, DOCK5, DOT1L, DPYSL3, DROSHA, DSCAM, DSG2, DSP, DUT, DVL2, DYNC1LI1, E2F4, E4F1, ECPAS, ECT2, EDF1, EEF2, EEF2K, EGFR, EHD1, EHMT1, EHMT2, EIF2AK4, EIF3J,
EIF4E2, EIF4EBP1, EIF4EBP2, EIF4ENIF1, EIF4G1, EIF4G2, ELK1, EML3, ENAH, EP300, EPB41L3, EPHB4, EPN1, EPS8, ERBB2, ERBB4, ERCC6, ERF, ERRFI1, ESS2, ETS1, ETV6, EXOC8, EYA4, F13A1,
FAM110A, FAM117B, FAM120A, FASN, FBF1, FBLIM1, FBRSL1, FERMT2, FGA, FGD4, FGG, FHL1, FHL3, FIGNL1, FLII, FLNA, FLNB, FLNC, FLVCR1, FMOD, FOSL1, FOXK2, FOXM1, FOXO4, FRK,
FRMD4A, FRS2, FXYD3, GARRE1, GAS2L1, GAS2L3, GATAD2A, GBF1, GIGYF2, GIT1, GJA1, GLCCI1, GLI3, GMIP, GNB2, GNB4, GORASP2, GOT2, GPCPD1, GRAP2, H1-2, H1-5, H2AX, H4C1, H4C11,
H4C12, H4C13, H4C14, H4C15, H4C2, H4C3, H4C4, H4C5, H4C6, H4C8, H4C9, HABP4, HADHB, HASPIN, HBB, HDAC4, HDAC7, HECTD3, HIPK2, HIRA, HIVEP2, HNRNPA0, HNRNPA1, HNRNPA1L2, HNRNPA2B1,
HNRNPA3, HNRNPK, HNRNPL, HNRNPM, HNRNPU, HOMER3, HSF4, HSP90B1, HSPA2, HSPA8, HTR1A, HUWE1, HYAL2, IDH1, IDH2, IFI16, IL2RB, IL4R, IL6ST, ILK, INCENP, INSIG1, IRAK2, IRF2BP1, IRS2,
ITCH, ITGB2, ITGB4, ITPRID2, IWS1, JPH1, JUND, KALRN, KANK2, KAT7, KAT8, KCNA5, KCNAB2, KCNJ12, KCNJ4, KCNQ1, KCNQ3, KCTD12, KDM2A, KHDRBS1, KHSRP, KIAA0319L, KIAA1671, KIF11, KIF1C,
KIF20B, KIF23, KIFC1, KLF2, KLF4, KMT2A, KMT2B, KRT18, KRT8, L3MBTL3, LAMA1, LARP1, LDB1, LEF1, LIG3, LMNA, LMNB1, LMNB2, LMO7, LPAR1, LPP, LRRC1, LRRFIP2, LRRK2, LSM14A,
LSR, MACF1, MAP1B, MAP2, MAP2K1, MAP2K2, MAP2K3, MAP3K3, MAP3K5, MAP7D1, MAPK10, MAPK13, MAPK14, MAPK8, MAPK9, MAPRE2, MAPT, MARK2, MASTL, MAT2B, MAVS, MAZ, MB, MBNL1, MCMBP,
MCTP1, MCTS1, MED1, MED13, MED15, MED29, MEF2C, MEPCE, MFHAS1, MFSD12, MIA2, MICALL1, MIDEAS, MIEF1, MISP, MKI67, MNAT1, MPLKIP, MRTFA, MSH6, MSL2, MTA1, MTCL1, MTMR1, MTSS2,
MUC1, MYBBP1A, MYH7, MYH9, MYO18A, MYO1G, MYO6, MZT2B, NABP2, NASP, NAV1, NAV2, NCAPG, NCKAP5L, NCOA7, NCOR2, NDE1, NEBL, NEDD4L, NEK9, NES, NFATC4, NFE2L2, NHERF2, NHSL1,
NHSL3, NIBAN2, NOB1, NOTCH2, NR2F1, NR4A2, NSD2, NUDT5, NUMA1, NUP133, NUP210L, NUP35, OBSCN, ORAI1, OSBP, P2RY2, PABIR1, PABIR2, PABPC1, PABPC3, PAICS, PAK1, PALM, PAPSS2, PARP10,
PATZ1, PAXBP1, PBX2, PCBP1, PCBP2, PCDH9, PCGF2, PDLIM7, PDZD8, PELP1, PEX16, PFKFB3, PFN1, PGAM1, PGAM2, PGAM4, PHC3, PHF12, PHLDB2, PHLPP1, PIAS4, PIK3C3, PIP4K2A, PIP4P2, PKMYT1,
PKP2, PKP3, PKP4, PLEC, PLEKHA4, PLEKHN1, PLK1, PLP1, PLSCR3, PML, PNPLA6, POLE, POLL, POLR3D, POM121C, PPFIA1, PPIA, PPP1CA, PPP1CB, PPP1CC, PPP1R12A, PPP1R12B, PPP1R13L, PPP1R14A, PPP1R14B,
PPP1R14D, PRAG1, PRC1, PRDM13, PRKAB1, PRKAR2B, PRKDC, PRKG1, PRP4K, PRPF3, PRPF6, PRR11, PRR33, PRRC2A, PRRC2B, PRUNE1, PSMB5, PTK2, PTPN3, PURA, PXN, PYM1, RAB44, RAB5A, RACK1,
RAD51, RAF1, RAG2, RAI1, RAI14, RAN, RANBP2, RAPGEF1, RASAL3, RASIP1, RASSF7, RB1, RBL1, RBL2, RBM12B, RBM14, RBM20, RBMX, RBMXL1, RCAN1, RECQL4, RELCH, RELL1, REPS1, RFX7,
RGPD1, RGPD2, RGPD3, RGPD4, RGPD5, RGPD6, RGPD8, RGS14, RHBDF1, RIF1, RING1, RIPK3, RNF181, ROCK1, RPA2, RPL35, RPS10, RPS10-NUDT3, RPS2, RPS6KA4, RPTOR, RRBP1, RSU1, RTN2, RYR1,
SACK1H, SAMD1, SAMD11, SAMHD1, SATB1, SBF1, SCAF11, SCN5A, SCNM1, SCRIB, SCRN2, SEC11C, SEC24A, SEC61B, SEMA4C, SEPHS1, SETD2, SF3B1, SF3B2, SFPQ, SGO1, SH3GLB1, SH3GLB2, SHANK3, SHB,
SHC1, SHROOM3, SIK1, SIK3, SIN3A, SIRT6, SIRT7, SLAMF6, SLC12A2, SLC20A2, SLC26A6, SLC2A4RG, SLC31A1, SLC35F6, SLC39A7, SLC6A8, SLC7A6, SLTM, SLX4, SLX9, SMAD4, SMARCD2, SMG5, SMG9, SMYD3,
SNRK, SNRPA, SNTA1, SNX16, SNX2, SNX27, SNX30, SOX10, SP110, SPAG5, SPEG, SPEN, SPN, SPNS2, SPTY2D1, SRCAP, SREBF1, SRGAP2, SRP72, SRRM1, SRRM2, SSH3, SSTR5, STK3, STK4,
STON2, STX4, STXBP3, SUGT1, SUPT5H, SUPT6H, SURF6, SYDE1, SYN1, SYNE2, SYTL4, TAGLN2, TAGLN3, TANC1, TARBP2, TARDBP, TBC1D10B, TBC1D4, TBL1X, TCF12, TCF20, TCF7L2, TCOF1, TECPR2, TELO2,
TENT4A, TICRR, TLK1, TMEM209, TMEM245, TMEM41B, TNK1, TNKS, TNRC6A, TNRC6B, TNS1, TNS2, TNS3, TP53, TP53BP1, TPD52L2, TPI1, TPR, TPRG1L, TPX2, TRA2B, TREML1, TRIM24, TRIM28, TRIM47,
TRIP10, TRIP11, TRIR, TRPC3, TRPC6, TRPM7, TRPV4, TRRAP, TSC22D4, TSPYL2, TTC28, TTN, TUFM, UBAP2, UBAP2L, UBE2S, UBE3A, UBR4, UCK2, ULK1, UNC45A, USP24, VAV1, VCY, VCY1B,
VIL1, VIM, VPS11, VPS28, VPS39, VPS51, VRK3, VTN, WASHC2A, WASHC2C, WDR62, WIPF1, WIPI2, WWC1, WWC2, XRCC1, YAP1, YEATS2, YTHDC1, ZBTB4, ZBTB7A, ZC3H10, ZC3H11A, ZC3H14, ZC3HAV1,
ZC3HC1, ZCCHC7, ZDHHC5, ZMYND8, ZNF316, ZNF318, ZNF587, ZNF592, ZNF609, ZNF668, ZNF687, ZSWIM8, ZXDC, ZYX, ZZEF1
